MP:0002875 decreased erythrocyte cell number
Mus musculus, Enrichr library MGI Mammalian Phenotype 2017

Set type: genes associated with a phenotype

Genes (153):
Senp1, Osm, Kmt2e, Hmox1, Msi2, Sipa1, Kit, Pklr, Prkag1, Tet2, Tgm2, Hint1, Ikzf1, Ago2, Smoc1, Tmod3, Mta3, Acp2, Klf1, Hoxb4, Ank1, Ttc28, Il10, Rb1, Rpl27a,
Myb, Slc11a2, Atp8a1, Lgmn, Gna11, Ldha, Picalm, Trp53, THUMPD3-AS1, Klf13, Hyal2, Kmt2a, Sgpl1, Irf8, Tpo, Mysm1, Ptpn2, Mpl, Spta1, Bnip3l, Ncor1, Prkg1, Prmt7, Col4a2, Fbxo7,
Mtus1, Foxp3, Dnajc11, Trf, Ppp1r15b, Cd59a, Arid4a, Osmr, Nfkb1, Tnrc6a, Aldh3a2, Uevld, Hprt1, Zfp950, Gpi1, Zfp451, Mttp, Ercc2, Hbb, Epb42, Hbb-b1, Kcne2, Jak2, Prkdc, Rapgef2,
Slc4a1, Ifng, Twsg1, Mir146, B4galt1, Zfp36l2, Cdk6, Pfdn1, Mdm2, Tusc2, Ireb2, Usp38, Slc38a10, Prkab1, Kitl, Bmp4, Chd2, Lmo2, Fgfrl1, Slc29a1, Enam, Atp11c, Klf3, Ndufs3, Hgf,
Plcd1, GULOP, Col4a1, Tiparp, Slc7a1, Nmnat3, Bmp7, Irf2bp2, Tmprss6, Rassf2, Elk4, Id1, Myo1c, Fam53b, Nfe2l2, Bub1b, Ciapin1, Itga2b, Nlrp3, Hk1, Rab27a, Sin3b, Polg, Sod1, Atp6v1c1,
Stx11, Prom2, Foxo3, Hook3, Mfsd2b, Mir144, G6pdx, Ranbp10, Slc20a1, Exoc6, Dnase2a, Fermt3, E2f4, Lama4, Tspan33, Pgm3, Runx1, Gata1, Itgb3, Col4a5, Mir451a, Pik3c2a, Scarf2, Btg2, Slc19a2,
Sptb, Fech, Emg1
